# Parkinson's disease 23

Organism: Rattus norvegicus
Source: Rat Genome Database disease ontology annotations
Evidence codes: ISO sequence orthology

An early-onset Parkinson disease that has material basis in homozygous or compound heterozygous mutation in the VPS13C gene on chromosome 15q22.

Genes annotated directly (2):
- Vps13c (vacuolar protein sorting 13 homolog C): ISO from OMIM; ISO from ClinVar PMID:25741868
- Vwa8 (von Willebrand factor A domain containing 8): ISO from ClinVar PMID:25741868

Identifier: DOID:0060896
Synonyms: autosomal recessive early-onset Parkinson's disease 23; autosomal recessive early-onset Parkinson disease 23; PARK23; VPS13C-related condition
Parent terms: is a autosomal recessive disease; is a early-onset Parkinson's disease
